microRNA set: negative regulation of calcineurin-NFAT signaling cascade (GO:0070885)
Species: Rattus norvegicus
Database: miEAA, GO Annotations indirect mature

microRNAs (2):
rno-miR-290, rno-miR-143-3p
